Organism: Homo sapiens
Source: Gene Ontology annotations
Aspect: biological process
Evidence codes: IEA electronic annotation; IMP mutant phenotype; NAS non-traceable author statement

Genes annotated directly (2):
- BUD23 (BUD23 rRNA methyltransferase and ribosome maturation factor): involved in, IMP PMID:25851604; NAS PMID:25851604; IEA
- TRMT112 (tRNA methyltransferase activator subunit 11-2): involved in, IMP PMID:25851604; NAS PMID:25851604

Complexes and other annotated entities (1):
- BUD23-TRM112 methyltransferase complex: involved in, NAS PMID:25851604

GO term: rRNA (guanine-N7)-methylation
The addition of a methyl group to the N7 atom in the base portion of a guanine nucleotide residue in an rRNA molecule.
Identifier: GO:0070476
Parent terms: is a RNA (guanine-N7)-methylation; is a rRNA base methylation
